NFKB2 (nuclear factor kappa B subunit 2)
Homo sapiens, ChEA3 tissue library, pancreas

Content: genes co-expressed with the factor in samples of this tissue

Co-expressed genes (300):
TCIRG1 OGFR DGKQ CAPN10 SBNO2 LIME1 ZMIZ2 RHOT2 RHBDF2 FAAP100 RTEL1-TNFRSF6B EML3 GRK2 C1orf159 PNPLA2 SLC8B1 UBALD1 TAFAZZIN GSDMD E4F1 KMT2B ZGPAT REXO1 HGS TMEM259
CAPN15 ARHGEF1 ARFGAP1 MIB2 ZNF276 SIGIRR SCNN1D VPS9D1 SAMD10 LZTS2 BRAT1 INTS11 HDAC10 TEPSIN TSC2 ANAPC2 DCAF15 DDX51 CLCN7 RASSF7 WDR90 MIIP CTDSP1 PIDD1 TRABD
MAP3K11 LCAT ABHD17A DHX34 MAPK8IP3 MIGA2 PARP10 FHOD1 RNPEPL1 RAB40C SIRT7 FBF1 TRIM47 ARRDC1 BRF1 MICALL2 RTEL1 EME2 SIPA1 FHIP2B ZNF205 SHROOM1 SH2B1 IRF7 RABEP2
LRRC56 CCDC9 HEXD PPP1R16A AGAP3 POLM ATAD3B DVL1 STK25 ANKRD13D POLRMT PML PPP1R12C PACS2 TNK2 DENND6B TNFRSF14 RHPN1 LMNTD2 SIX5 SLC75A1 LMF2 D2HGDH IDUA ANKRD11
BCL3 TUBGCP6 PLD2 HSF1 FAM193B ARHGAP27 FZR1 ZDHHC8 UBA7 CTBP1 SPPL2B PLEKHN1 CLASRP AC093838.4 GDPD3 SPATA20 TRMT1 DUS1L NRBP2 MAMDC4 STK11 SNAPC4 RFX1 TBC1D17 CDC37
PKD1P6 ZSWIM4 KLHL17 PRKD2 MNMIP1 PLK3 ANO8 PIGQ TRIM11 HDAC7 TYK2 CXXC1 LRFN4 CRACR2B CENPT PNKP MIER2 SAP25 SPSB3 INO80B ACBD4 ATP13A1 SLC12A9 UCKL1 CSNK1G2
INF2 ANKMY1 TRIP10 ZBTB7A EXOC3L4 TRAF2 TAF1C DENND4B CEP131 EHBP1L1 INPP5E PLEKHH3 FASTK DGKZ ATXN2L FBXL6 ABTB1 LRSAM1 TELO2 ANKS3 TMC6 NPEPL1 SCRIB APBA3 LRRC14
SELENOO HSH2D RNF31 ELMO3 GLI4 PFKL FLYWCH1 TECPR1 PRICKLE3 KMT5C MTA1 TRAPPC14 PCED1A RP4-583P15.15 TEKTIP1 WDR81 MYO15B DENND3 MROH1 DNASE1L2 DHX58 IRF3 STX4 NDOR1 TMEM44
SYMPK SF3A2 AXIN1 RFNG MST1R RHBDF1 KIFC2 ARHGEF16 CNKSR1 SIN3B DOCK6 ENGASE ZNF707 CYBC1 SHFL MVP TRMT2A CCDC88B MYO9B PHYKPL PLEKHM1P1 GRAMD1A XAB2 TBC1D10B NOXA1
DMWD FBXW5 MAP2K7 BCAR1 ARFRP1 ZNF213 UNKL TRPM4 XRCC3 RNF207 NFATC2IP FCHSD1 MED25 RP11-514P8.6 TRADD WASH7P AP5Z1 SH3GLB2 MED15 ZNF598 OSBPL5 ZBTB48 ZFYVE28 PDLIM7 ABCA7
ZNF335 BTBD2 RP11-927P21.4 SLC27A1 ATG2A SHARPIN MMP25 CIAO3 IGHMBP2 HAGHL PHRF1 IL17RC PLXNA3 RABL6 CDK5RAP3 PRR12 RP11-274B21.3 MYL5 SLC26A6 EXD3 PROSER3 CDK18 MAP3K6 DMPK SLX1A
ZNF316 ADCK5 ZNF513 CROCC NAPRT FBXL8 PIP5K1C CARD10 MNT LLGL2 ZNF692 ZNF579 TNFRSF25 TYMP AGAP5 TMEM86B ZMYND15 MRI1 PLXNB2 CC2D1A RRN3P3 CACTIN FCSK KRI1 CEP164
